regulation of establishment of planar polarity
Gallus gallus, Gene Ontology annotations

Any process that modulates the rate, frequency or extent of the establishment of planar polarity, the coordinated organization of groups of cells in a tissue, such that they all orient to similar coordinates.

Identifier: GO:0090175
Parent terms: is a regulation of animal organ morphogenesis
Regulates: regulates establishment of planar polarity
Aspect: biological process
Evidence codes: IEA electronic annotation

Genes annotated directly (1):
- PKHD1 (polycystic kidney and hepatic disease 1 (autosomal recessive)): involved in, IEA
